Phenotype: Abnormal cranial nerve morphology
Species: Homo sapiens
Database: Human Phenotype Ontology gene annotations
Description: Structural abnormality affecting one or more of the cranial nerves, which emerge directly from the brain stem.
Identifier: HP:0001291
Synonyms: Abnormality of cranial nerve; Abnormality of the cranial nerves; Cranial nerve disease; Cranial nerve involvement
Parent terms: is a Abnormal peripheral nervous system morphology
Child terms with annotated genes: Cranial nerve compression (51); Cranial nerve motor loss (1); Abnormal vestibulocochlear nerve morphology (13); Abnormality of the eleventh cranial nerve (1)

Genes with this phenotype in their diseases (17):
- EGR2 (early growth response 2): Charcot-Marie-Tooth disease type 4E (OMIM:605253)
- ANKH (ANKH inorganic pyrophosphate transport regulator): Craniometaphyseal dysplasia (ORPHA:1522, occasional)
- PRRX1 (paired related homeobox 1): Agnathia-holoprosencephaly-situs inversus syndrome (ORPHA:990, very frequent)
- GJA1 (gap junction protein alpha 1): Craniometaphyseal dysplasia (ORPHA:1522, occasional)
- GDF3 (growth differentiation factor 3): Isolated Klippel-Feil syndrome (ORPHA:2345, occasional)
- NOD2 (nucleotide binding oligomerization domain containing 2): Blau syndrome (ORPHA:90340, occasional); Blau syndrome (OMIM:186580)
- SH3TC2 (SH3 domain and tetratricopeptide repeats 2): Charcot-Marie-Tooth disease type 4C (OMIM:601596)
- SLC29A3 (solute carrier family 29 member 3): Dysosteosclerosis (ORPHA:1782, very frequent)
- MEOX1 (mesenchyme homeobox 1): Isolated Klippel-Feil syndrome (ORPHA:2345, occasional)
- CHD7 (chromodomain helicase DNA binding protein 7): CHARGE syndrome (ORPHA:138, very frequent)
- OTX2 (orthodenticle homeobox 2): Agnathia-holoprosencephaly-situs inversus syndrome (ORPHA:990, very frequent)
- SEMA3E (semaphorin 3E): CHARGE syndrome (ORPHA:138, very frequent)
- TCIRG1 (T cell immune regulator 1, ATPase H+ transporting V0 subunit a3): Dysosteosclerosis (ORPHA:1782, very frequent)
- GDF6 (growth differentiation factor 6): Isolated Klippel-Feil syndrome (ORPHA:2345, occasional)
- TNFRSF11A (TNF receptor superfamily member 11a): Dysosteosclerosis (ORPHA:1782, very frequent)
- GNAQ (G protein subunit alpha q): Familial multiple nevi flammei (ORPHA:624, occasional)
- FGF3 (fibroblast growth factor 3): Deafness with labyrinthine aplasia, microtia, and microdontia (ORPHA:90024, very frequent)

Further genes annotated to more specific terms (61):
- ATP1A2 (ATPase Na+/K+ transporting subunit alpha 2)
- ATRX (ATRX chromatin remodeler)
- BRAF (B-Raf proto-oncogene, serine/threonine kinase)
- CA2 (carbonic anhydrase 2)
- CACNA1A (calcium voltage-gated channel subunit alpha1 A)
- CCM2 (CCM2 scaffold protein)
- CDH23 (cadherin related 23)
- CDKN1B (cyclin dependent kinase inhibitor 1B)
- CDKN2B (cyclin dependent kinase inhibitor 2B)
- CLCN7 (Cl-/H+ antiporter 7)
- COCH (cochlin)
- COL4A1 (collagen type IV alpha 1 chain)
- COQ6 (coenzyme Q6, monooxygenase)
- DKK1 (dickkopf Wnt signaling pathway inhibitor 1)
- DLST (dihydrolipoamide S-succinyltransferase)
- DNMT3A (DNA methyltransferase 3 alpha)
- EPAS1 (endothelial PAS domain protein 1)
- FH (fumarate hydratase)
- HNRNPA1 (heterogeneous nuclear ribonucleoprotein A1)
- HNRNPA2B1 (heterogeneous nuclear ribonucleoprotein A2/B1)
- HRAS (HRas proto-oncogene, GTPase)
- KARS1 (lysyl-tRNA synthetase 1)
- KIF1B (kinesin family member 1B)
- KRIT1 (KRIT1 ankyrin repeat containing)
- LRP4 (LDL receptor related protein 4)
- LZTR1 (leucine zipper like post translational regulator 1)
- MAX (MYC associated transcriptional regulator X)
- MDH2 (malate dehydrogenase 2)
- MEN1 (menin 1)
- MTRFR (mitochondrial translation release factor in rescue)
- NF1 (neurofibromin 1)
- NF2 (NF2, moesin-ezrin-radixin like (MERLIN) tumor suppressor)
- NFU1 (NFU1 iron-sulfur cluster scaffold)
- NR3C1 (nuclear receptor subfamily 3 group C member 1)
- OSTM1 (osteoclastogenesis associated transmembrane protein 1)
- PDCD10 (programmed cell death 10)
- PIK3CA (phosphatidylinositol-4,5-bisphosphate 3-kinase catalytic subunit alpha)
- PLEKHM1 (pleckstrin homology and RUN domain containing M1)
- PRRT2 (proline rich transmembrane protein 2)
- RET (ret proto-oncogene)
- SCN1A (sodium voltage-gated channel alpha subunit 1)
- SDHA (succinate dehydrogenase complex flavoprotein subunit A)
- SDHAF2 (succinate dehydrogenase complex assembly factor 2)
- SDHB (succinate dehydrogenase complex iron sulfur subunit B)
- SDHC (succinate dehydrogenase complex subunit C)
- SDHD (succinate dehydrogenase complex subunit D)
- SLC25A11 (solute carrier family 25 member 11)
- SLC52A3 (solute carrier family 52 member 3)
- SMARCB1 (SWI/SNF related BAF chromatin remodeling complex subunit B1)
- SNX10 (sorting nexin 10)
- SOST (sclerostin)
- SPRED1 (sprouty related EVH1 domain containing 1)
- TGFB1 (transforming growth factor beta 1)
- TMEM127 (transmembrane protein 127)
- TMEM53 (transmembrane protein 53)
- TNFSF11 (TNF superfamily member 11)
- TP53 (tumor protein p53)
- USP48 (ubiquitin specific peptidase 48)
- USP8 (ubiquitin specific peptidase 8)
- VCP (valosin containing protein)
- VHL (von Hippel-Lindau tumor suppressor)
